Organism: Homo sapiens
Source: Harmonizome dataset HPO Gene-Disease Associations
Set type: phenotype
Association: gene-phenotype associations by mapping disease genes to disease phenotypes
Measurement: association by data aggregation

Genes (12):
GMPPA, AAAS, LMNB1, CAV1, SNCA, ATP7A, ELP1, NTRK1, TTR, HEXB, DBH, CYP11B2

Gene set: orthostatic hypotension
A form of hypotension characterized by a sudden fall in blood pressure that occurs when a person assumes a standing position. (Human Phenotype Ontology, HP_0001278)
Link: http://compbio.charite.de/hpoweb/showterm?id=HP:0001278
